Organism: Homo sapiens
Source: SynGO

Annotated genes (1):
- RNF216 (ring finger protein 216): PMID 24945773 (cultneuron, patchclamp, rnai, antibody)

Synaptic term: protein catabolic process, modulating synaptic transmission
GO term: GO:0099546
